# NONMMUG010993

Organism: Mus musculus
Source: miEAA, NPInter mature

microRNAs (3):
- mmu-miR-433-3p
- mmu-miR-544-5p
- mmu-miR-324-5p
